microRNA set: RIMS4
Species: Homo sapiens
Database: miEAA, miRTarBase mature

microRNAs (36):
- hsa-miR-548aq-3p
- hsa-miR-1304-5p
- hsa-miR-340-5p
- hsa-miR-613
- hsa-miR-4775
- hsa-miR-7159-5p
- hsa-miR-548x-3p
- hsa-miR-505-3p
- hsa-miR-7110-3p
- hsa-miR-6873-3p
- hsa-miR-130b-5p
- hsa-miR-1976
- hsa-miR-3690
- hsa-miR-206
- hsa-miR-548aj-3p
- hsa-miR-3188
- hsa-miR-1-3p
- hsa-miR-2467-5p
- hsa-miR-5590-3p
- hsa-miR-548j-3p
- hsa-miR-3975
- hsa-miR-421
- hsa-miR-5582-3p
- hsa-miR-4753-3p
- hsa-miR-142-5p
- hsa-miR-186-5p
- hsa-miR-6765-5p
- hsa-miR-485-5p
- hsa-miR-6128
- hsa-miR-548ae-3p
- hsa-miR-1305
- hsa-miR-125b-5p
- hsa-miR-6884-5p
- hsa-miR-548ah-3p
- hsa-miR-4254
- hsa-miR-548am-3p
